putamen
Mus musculus, Alliance of Genome Resources curated wild-type expression

Identifier: EMAPA:35719
Parent terms: part of caudate-putamen
Aspect: anatomical structure

Genes expressed here (13):
- Mef2a (myocyte enhancer factor 2A): (TS28, immunohistochemistry) PMID:9013788
- Epha4 (Eph receptor A4): (TS27, immunohistochemistry) PMID:14516691; (TS28, immunohistochemistry) PMID:14516691
- Tmod2 (tropomodulin 2): (TS28, knock-in reporter) PMID:12799133
- Kif17 (kinesin family member 17): (TS28, western) PMID:10846156
- Drd1 (dopamine receptor D1): (TS28, immunohistochemistry) PMID:23675505
- Rtl1 (retrotransposon Gaglike 1): (TS27, immunohistochemistry) PMID:33484574
- Drd2 (dopamine receptor D2): (TS28, immunohistochemistry) PMID:23675505
- Kcnip3 (Kv channel interacting protein 3, calsenilin): (TS28, RNA in situ) PMID:11161465
- Fmr1 (fragile X messenger ribonucleoprotein 1): (TS28, northern) PMID:19362146
- Rbfox3 (RNA binding protein, fox-1 homolog (C. elegans) 3): (TS28, immunohistochemistry) PMID:23675505
- Kat5 (K(lysine) acetyltransferase 5): (TS28, northern) PMID:19362146
- Ppp1r1b (protein phosphatase 1, regulatory inhibitor subunit 1B): (TS28, immunohistochemistry) PMID:23675505
- Lrrk2 (leucine-rich repeat kinase 2): (TS28, RNA in situ) PMID:23675505
